# Crtc2 (CREB regulated transcription coactivator 2)

Organism: Rattus norvegicus
Source: ChIP-Atlas target genes
Method: ChIP-seq peaks within 1 kb of the transcription start site, averaged over public experiments; at most 1,000 genes are listed

Genes ranked by mean peak score (1000):
Rdm1, Gtf3c6, Tti2, Poldip3, B4galt7, Eapp, Csrnp2, Ubc, Vegfa, Grcc10, Nr4a1, Mknk2, Ulk2, Sik1, Ins1, Jund, Crem, Ttc39d, Srsf7, Rbks, Babam2, Srrd, Chga, Baiap2, Tubb2a,
Gadd45g, Acly, Slc38a2, Mrpl21, Ighmbp2, Egr1, Arc, Pdlim7, Tpm4, Zfat, Dpy19l4, Dusp5, Calm1, Id4, Vps51, Actb, Foxp2, Ddit4, Tfrc, Gadd45b, Usp30, Fam117a, Btg1, Taf13, Denr,
Dusp1, Rnd1, Slc25a4, Hexim1, Slbp, Ubb, Sod2, Tuba1c, Gadd45a, Btg2, Gtf2a1, Nxf1, Cep78, Raly, St18, Itga10, Insig1, Dynll1, Ulk1, Ddx55, Bms1, Mat2a, Pex3, Gapdh, Adat2,
Pdxk, P4hb, Rpl37, Pip4p2, H4c14, Calr, Fra10ac1, Plk2, Jpt1, Cited2, Uspl1, Tuba1b, Mrps31, Anapc11, Alyref, Mcl1, Ipmk, Gpi, Cdk5rap1, Pik3r3, Fam149b1, Junb, Gem, Fth1, H3f3b,
Atp1a1, Klf2, Arl4d, Lfng, H3c15, Arrdc2, Slc6a17, Utp3, Fam89b, Alkbh3, Spred3, Ggn, Tuba1a, Tpst1, Gls, Vps37b, Taco1, Mylip, Rgl2, Trmu, Lekr1, Phyh, Tdg, Calm2, Cabyr,
Dcaf10, Stat3, Ywhaz, Fam222a, Nptxr, Nop56, Mkrn2, Dynll2, Ndufaf1, Med23, Tmem242, Ube2s, Mrps18c, Helq, Tut1, Arl6ip1, Mrpl1, Herc2, Prlr, Vamp1, Por, Camsap3, Rplp0, Ranbp6, Ppp1r2,
Nabp1, Zfp35, Med17, Dus1l, Vangl2, Styxl1, Sik3, Mdh2, Slc2a13, Sf3a3, Ftl1, Slc3a2, Fosb, Nedd9, C1h11orf98, Ttc4, Prdx1, Pabpc1, Wsb1, Ccnt1, Slc25a3, Srsf3, Sqstm1, Amd1, Tob2,
Sumo3, Rab33b, Mrpl16, Fam20c, Sanbr, Psmd5, Trap1, Rpl10a, Yipf2, Timm29, Mest, Lbh, Dpysl5, Dnaja1, Opa1, Npm1, Mafb, Sptan1, Rnf34, Elf3, Exosc4, Nsa2, Gfm2, Ddx5, Ddit3,
Cep95, Ints5, Hbegf, Kctd5, Dhx38, Brd1, Mapkapk5, Skp1, Tfcp2l1, Ext1, Slc26a8, Ncald, Mapk14, Dcp1a, Pcid2, Cul4a, Iscu, Azin1, Trub2, Sec22b, Coq4, Cers5, Hapstr1, Tigar, Mapk1,
Hspa5, H2ac25, H2bc27, Cd81, Snrnp27, Hsp90ab1, Abhd16a, Rtn3, Fus, Eif2d, Krt8, Errfi1, Atp5f1d, Slc26a2, Mrpl58, Srp19, Eef2, Stoml2, Rps19bp1, Herc4, Tatdn3, Nsl1, Gucd1, Snx18, Atl2,
Ssbp1, Psmb2, Ptms, Ndufs7, Slc16a10, Tmt1a, Aacs, Ppp1r15a, Nr4a3, Slc39a13, Me2, Abcb9, Mrps23, Rundc3a, Eif5, Siral2, Pitpnb, Cdc42ep3, Srsf2, Mfsd11, Rasd1, Golga3, Cabin1, Sin3b, C10h17orf75,
Top3b, Pus10, Pex13, Kit, Kcnc3, Hnrnpa1, Dgcr6, Rgs16, Rnf10, Nsfl1c, Eif4a1, Ncoa3, Uhrf2, Nup54, Bambi, Tsc22d2, Brd2, Pacc1, Tubb3, Traf7, Dguok, Pum3, Plk5, Srsf6, Nrip3,
Snrnp200, C1h9orf85, Maff, Abhd17b, Ptpn2, Peg3, Esyt1, Fasn, Kmt5b, Rce1, Unc50, Coa5, Slc25a25, Edc4, Ier5, Rfc2, Gtf2h3, Eif2b1, Tmem175, Pcna, Gak, Mob2, Ddhd2, Hnrnpab, Hap1,
Naf1, Kif11, Slc6a8, Pnpla3, Cbx8, Rab11fip1, Cpsf6, Arl2bp, Noc4l, Ddx51, Wdr24, Nop16, Higd2a, Bsg, C17h6orf62, Wars1, Ndufs3, Kbtbd4, C1h19orf48, Dcbld2, Tubb4b, Mapk10, Sppl2a, Ier3, Marcksl1,
Hist1h2bq, Fabp5, Igsf9b, Rrp1, Chka, Naxe, Irs2, Krr1, Gemin6, Nanp, Eif3f, Vps25, Tra2a, Pcsk2, Mpg, Eif4g2, Atp9b, Cops3, Bnip3, Scd2, Gtf3c3, Rhbdd2, Rbm34, Lmna, Iapp,
Nt5dc3, Rnaseh2a, Prdx2, Anapc5, Sf1, Secisbp2, Sec24a, Sar1b, Ctsl, Slc35a3, H2ax, Tmx4, Rbm14, Sgk1, Mfsd2a, Ier5l, Ttpal, Casp3, Atp2b1, Txnl4a, Naa12, Peli1, Pom121, Pofut2, Sharpin,
Maf1, Gba2, Sub1, Ccnc, Pigq, Txndc11, Rpl29, Rmp24, Cdc16, Taf2, Nfat5, Necap1, Aff1, Mad2l1bp, Dmap1, Slc25a51, Taf6, Cnpy4, Chordc1, Chek1, Setdb1, Pde8a, Cnn3, Serp1, Eif2a,
Uba6, Ppia, Lmtk2, Ccdc107, Tfip11, Nup153, Dnajb1, Med21, Dync1h1, Tmem101, Slc20a1, Rpl22l1, Ift56, Zswim7, Ttc19, Pitpna, Dnajb6, Clic4, Atp6v0c, Pkm, Otud7b, Mad1l1, Cdpf1, Klf10, Hus1,
Vma12, Rpl9, Lrriq3, Lias, Fpgt, Daglb, Ncoa4, Ccz1, Sod1, Plec, Xpnpep1, Synpo2, Fam220a, Ranbp2, Eif4a3, Lsg1, Cebpb, Smim14, Rttn, Grina, Grb2, Srxn1, Pim3, Rps8, Uqcc6,
Psmd2, Sf3b6, Rgs2, B2m, Tkt, Rpl31, Rasal1, Cdc42se2, Mtif2, Taf5, Cwc25, Tagln2, Ddost, Prnp, Fgfr4, Ttc14, Eif2ak1, Smc3, Pdia3, Ccdc62, Catsper2, Akirin1, Tsc22d1, Mrpl44, Slc33a1,
Pabpc4, Eefsec, Cabp1, Sec13, Rnf185, Rack1, Klhl11, Gstcd, Commd2, Hid1, Elac1, Coro1b, Zscan21, Zfand2a, Spry4, Sclt1, C2h4orf33, Kdelr2, Eif3d, Utp4, Dgat2, Derpc, Chtf8, Ucp2, Pkd1,
Entrep3, Ppp1cc, Capn7, Actn2, Wdr31, Rps3, Pclo, Oat, Ndfip1, Cdc37l1, Tubgcp6, Ndufc2, Mrpl30, Mitd1, Sarm1, Cdk12, Dnaaf19, Nab1, Herpud2, Wars2, Herpud1, Gtf2b, Lrrc8a, Alg8, Tfcp2,
Prkag1, Eif4a2, Xpc, Lsm3, Gemin7, Gtf2h2, Nrdc, Tmem179b, Puf60, Oga, Nvl, Nelfb, Slc15a4, Rpl41, Rad54l2, Cct6a, Dynlt2, Pja1, Myc, Map7d1, Zcchc17, Snrnp40, Rps6kb2, Cltc, Slc66a2,
Klf6, Bkgd, Nme1, Exo5, Dnajc9, Cops2, Ap1b1, Nasp, Atp6v0a2, Vps37a, Tmsb10, Ippk, Cnot7, Atp6v0d1, Aar2, Zfp579, Rpl17, Rnf6, Kdm1b, Atg16l2, Wdr3, Trib1, Scg5, Mtrfr, Nfkbil1,
Mphosph9, Gdap2, Atp6v1g2, Slc25a10, Cdc42, Cbx3, Bloc1s6, Ywhaq, Rhobtb1, Rbm4b, Atp2a2, Ube2h, Tbc1d7, Mertk, Arih1, Ube2i, Tbc1d19, Fam8a1, Cdc34, Rbm28, Itpr1, Rfc4, Psph, Bcl2l11, Slc6a6,
Rps28, Purb, Ndufa7, Ide, Enpp4, Fnip2, Tma16, Mbp, Hsp90aa1, Homer1, Ptbp1, Rpusd4, Ppil4, Pklr, Ncbp2, Ahcyl2, Irf6, Fem1c, Ybey, Xrcc6, Timm44, Tars2, Psme4, Mcm3ap, Mapk8,
Desi1, Stx18, Snn, Zer1, Dmxl1, Tmed9, Zfp612, Setd5, Pola2, Pik3c2a, Ubap2, Fam162a, Mix23, Camk2d, Mrm1, Mettl9, Arpc1b, Ndufb9, LOC499584, Slc27a4, Sfpq, Rtn4, Psap, Snrpg, Slc7a2,
Sar1a, Prxl2c, Mob4, Man1b1, Zfpl1, Nfil3, Cdca5, Btbd10, Atp5f1a, Wdr74, Surf4, Stkld1, Rell2, Pnrc1, Pnpla7, Osbpl8, Mrpl41, Hdac3, Rcn2, Mlxipl, Rpl26, Pgam1, Mthfd2, Map1b, Gpcpd1,
Galnt11, Ppp1r12c, Mmachc, Kitlg, Hist2h2aa3, Ccdc163, Apip, Actn4, Acp2, Tubgcp5, Rab3gap2, Jak2, Kif21a, Dbn1, Atp6v1b2, Ssna1, Mtf2, Fat1, Anapc2, Snap47, Jmjd4, Cct4, Alg3, Zfp598, Spindoc,
Ankfy1, Tars3, Phf7, Pgam5, Kpna2, Isy1, Gtf2h5, Clstn3, Bap1, Usp38, Hsp90b1, Tmem209, Ssmem1, Sephs2, Ica1, Ermp1, Chgb, Wdr37, Syvn1, Map3k11, Idi1, Tubg1, Retreg3, Palb2, Hadhb,
Hadha, Dctn5, Eif3j, Vcl, Txnip, Mrm3, Glod4, Pvr, Prkar1a, Vgf, Ostf1, Nsf, Nmrk1, Kiaa1191, Coq10b, Ap1ar, Rabl6, Pcsk1, Fos, Fam241a, Atf4, Tmem120a, Hm13, Tle4, Sgip1,
Ndufaf7, Fam43a, Cebpz, Tp53inp2, Srpra, Selenoi, R3hdm4, Pnpo, Depdc7, Crkl, Lamp1, Zng1a, Rfk, Ctrb1, Map2k2, Vmp1, Tuba4a, Tmed4, Snd1, Ptrh2, Pank2, Cpsf1, Wdr70, Faf2, Appbp2,
Zbtb45, Tmem222, Sesn2, Prrg2, Nosip, Mcat, Klhl22, Dennd6a, Asb7, Slc7a5, Rab43, Limk1, Dnajc25, Cstf2t, Rad51c, Gpat4, Tbc1d20, Nherf1, Hoxc10, Cldnd1, Tmem165, Rnf187, Med9, Dmtf1, Atp5pd,
Abhd2, Tpst2, Rpl3, Pygo2, Ppp2r5b, Emc3, Ddx3x, Snx3, H1f1, Epcam, Cinp, Top1, Slc44a1, Rps2, Pafah1b1, Odc1, Nipsnap2, Mak16, Pabir1, Cep85l, Ythdf3, Tiparp, Pfkm, Lsm14a, Atp5f1b,
Tecpr1, Ndufa2, Ndel1, Josd1, Ik, Pex11g, C11h3orf38, Edrf1, Zfp655, Rnps1, Rmdn3, Vdac1, Rpl12, Nolc1, Lrsam1, Fzd1, Rpl21, Ptpn1, Pcsk5, Marchf6, Map9, Eif2b3, Dstyk, Unc45a, Selenot,
Kpna4, Hemk1, Faf1, Dgkz, C1qa, Zmpste24, Uimc1, Polr2d, Nfkbie, Ina, Gna11, Ubn1, Tomm40, Mrpl15, Isca1, Gpx4, Glyr1, Eprs1, Amdhd2, Inpp4b, Atpaf1, Zfp641, Vps33a, Ska1, Scarb2,
Ptprn, Prpf19, Mtmr10, Mre11, Csgalnact2, Cdip1, Ankrd49, Ndufv1, Fancc, Etnk1, Xpnpep3, St13, Smarca5, Rbm38, Nrf1, Iqgap1, Atp6v0a1, Snap25, Rabggtb, Pomgnt1, Dtx2, Atp5mf, Tbc1d10a, Polk, Fnta,
Cert1, Zfp706, Wipi2, Rit2, Epc1, Aig1, Trmt112, Taf10, Stk40, Prune1, Prdx5, Ift172, Golph3, Fam53a, Ube2n, Tp53rkb, Uqcc4, Ptpn11, Crip1, Wdr77, Stmn1, Rnpc3, C3h11orf96, Chuk, Ccnd2,
Atp5pb, Atp5mc2, Arl14ep, Agpat5, Abhd12, Rps20, Kiaa0930, Ino80c, Srp14, Srebf2, Spg11, Phaf1, Paxx, Golga7, Dclre1b, Ap4b1, Tbcc, Slc39a6, Pmpca, Moap1, G3bp1, Fubp1, Entr1, Elp2, Dnajb4,
Ift38, Brap, Twnk, Sgf29, Sec63, Rcan1, Mrpl43, Tbc1d8, Tacc1, Supt5h, Dym, Cycs, Ube3b, Rnf14, Nprl3, Mms22l, Kctd10, Fh, Cxxc1, Ccdc184, Aff4, Ttc7a, Siah2, Rps3a, Rpl34
